CTD Gene-Disease Associations
Organism: Homo sapiens
Source: Harmonizome
Disease-gene interactions from manually curated literature

PRPH2 (Patterned dystrophy of retinal pigment epithelium)
ZDHHC15 (Mental Retardation, X-Linked 91)
DPAGT1 (Congenital disorder of glycosylation type 1J)
SLC6A14 (BODY MASS INDEX QUANTITATIVE TRAIT LOCUS 11)
VAPB (Amyotrophic Lateral Sclerosis 8; A type of ALS caused_by mutation located_in VAPB gene located_in chromosome 20. (Human Disease Ontology, DOID_0050752))
SPG11 (Amyotrophic Lateral Sclerosis 5; A type of ALS with juvenile onset with loci associated with the disease located_in chromosome 15. (Human Disease Ontology, DOID_0060197))
PRSS12 (Mental Retardation, Autosomal Recessive 1)
SDHD (Carcinoid Tumors, Intestinal)
SUMO4 (Diabetes Mellitus, Insulin-Dependent, 5)
KCNJ2 (Short QT Syndrome 3)
PROM1 (Mixed Tumor, Mullerian)
LAMA2 (Muscular dystrophy congenital, merosin negative)
ZNF469 (Ehlers-Danlos syndrome 6B)
DIANPH, ACE, VEGFA (MICROVASCULAR COMPLICATIONS OF DIABETES, SUSCEPTIBILITY TO, 1)
MSD (Paine syndrome)
CFD, C8A, C8B (Neisseriaceae Infections)
HPC4 (Prostate Cancer, Hereditary, 4)
MTPAP (SPASTIC ATAXIA 4, AUTOSOMAL RECESSIVE)
MYO3A (Deafness, Autosomal Recessive 30)
GLE1 (Lethal Arthrogryposis With Anterior Horn Cell Disease)
WNK1 (NEUROPATHY, HEREDITARY SENSORY AND AUTONOMIC, TYPE IIA)
HADHB, HADHA (Trifunctional Protein Deficiency With Myopathy And Neuropathy)
FGF2 (Periapical Periodontitis)
PLG (Plasminogen Deficiency, Type I)
STAT1 (Candidiasis, Chronic Mucocutaneous)
ITM2B (Dementia, familial British)
IL1B, MAPK3 (Mesenteric Ischemia)
COLEC11, MASP1 (Malpuech facial clefting syndrome)
PDGFRB, ETV6 (Myeloproliferative Disorder, Chronic, with Eosinophilia)
OPA4 (Optic Atrophy 4)
